# H3K4me3 GM12864 hg19

Organism: Homo sapiens
Source: Enrichr library ENCODE Histone Modifications 2015
Set type: genes marked by a histone modification in a cell type, from ChIP-seq
Resource: http://genome.ucsc.edu/ENCODE/downloads.html

Genes (1279):
A1BG, AAAS, AAR2, AASDH, ABCC10, ABCG2, ABCG4, ABHD1, ABI3, ACE, ACTL10, ACTR6, ACVR2A, ACY3, ADAMTS7, ADAP2, ADAT3, ADGRA2, ADGRF3, ADIPOR1, ADPRH, AFG3L1P, AGAP11, AIG1, AK1,
AKAP13, AKR1B15, ALDH16A1, ALDH1A3, ALDH2, ALDOC, ALOX15P1, AMER2, AMMECR1L, AMOTL1, AMOTL2, ANKEF1, ANKMY1, ANKRD20A5P, ANKRD24, ANKRD27, ANKRD29, AP5B1, AP5S1, APBB1, APBB1IP, APOBEC3D, APOBR, APPBP2, ARB2BP,
ARFGAP2, ARG2, ARHGAP11A, ARHGAP11B, ARHGAP31, ARHGAP42, ARID5B, ARIH2, ARIH2OS, ARL6IP4, ARL6IP6, ARMC2, ARMC3, ARMCX5, ARRDC4, ARSD, ASXL1, ATL1, ATXN7L1, AUTS2, B2M, B3GNT7, B4GALT7, BAIAP2, BAK1,
BCAP29, BCL10, BCL6, BCOR, BCR, BDNF-AS, BEND3, BHLHE22, BIN1, BLMH, BLOC1S6, BMP6, BMS1, BRPF1, BRWD1, BRWD3, BTBD9, BYSL, C11orf91, C12orf42, C17orf107, C1orf220, C1orf53, C1R, C1RL-AS1,
C20orf96, C2CD4A, C2orf15, C3orf80, C8orf48, C8orf82, CA13, CABYR, CACFD1, CAMSAP1, CAND2, CAPRIN1, CASK, CASP6, CASTOR3P, CATSPER2P1, CATSPERE, CBX3, CCDC102A, CCDC110, CCDC126, CCDC127, CCDC141, CCDC142, CCDC157,
CCDC170, CCDC171, CCDC181, CCDC186, CCDC28B, CCDC59, CCDC6, CCND3, CCNJL, CCNT1, CCZ1, CDC14B, CDC25A, CDC42EP3, CDK11A, CDK11B, CDK13, CDK14, CDK2AP2, CDKL3, CDKN1A, CDKN1C, CDO1, CDYL2, CECR7,
CENPS, CENPS-CORT, CEP170, CEP250, CEP44, CEP57L1, CEP97, CEPT1, CERCAM, CFAP20DC, CFAP276, CFAP298, CFAP69, CFAP77, CGGBP1, CGREF1, CHDH, CHMP4A, CHMP4C, CHN1, CHORDC1, CHST14, CHSY3, CIDEB, CIDECP1,
CILK1, CIP2A, CKAP5, CLCN4, CLEC17A, CLEC2D, CLIP2, CLIP3, CLN5, CLPSL2, CLPTM1, CLSTN1, CMAHP, CNKSR3, CNOT9, CNR2, COA3, COL19A1, COL24A1, COL25A1, COLGALT2, COMMD10, COPA, COPS8, COQ10A,
COQ6, CORO1A, CORO1B, CORO7, CORO7-PAM16, COX15, COXFA4L3, CPE, CPEB2, CPED1, CR1, CRAMP1, CRB3, CREBL2, CRTC3, CRY1, CRY2, CRYBG1, CRYZ, CTC1, CTDSP2, CTDSPL2, CTHRC1, CTPS1, CTSA,
CUL2, CXADR, CXCL2, CXCL3, CXXC1, CYFIP1, DAP3, DAPK1, DBIL5P, DCAF6, DCPS, DCUN1D4, DDX1, DDX3X, DENND2B, DEPP1, DGKD, DHDH, DHFR2, DHRS4L1, DHRS7B, DHX57, DICER1-AS1, DIPK2A, DIS3L,
DISP3, DKKL1, DLG1, DLG4, DLL4, DNAAF11, DNAH10, DNAH7, DNAJC22, DNAJC28, DNAJC4, DNM1, DOC2A, DORIP1, DPH6, DPY19L2P2, DPY19L3, DRC2, DRC8, DSCR9, DSG2, DSTN, DUOXA2, DUT, DYNC1I1,
DYNC2H1, ECHDC1, ECHDC2, EFCAB10, EGLN3, EHD3, EIF2B5, EIF2S2, EIF3F, EIF3L, EIF4G3, ELAPOR1, ELL3, ELOVL5, EML5, EMP1, ENKUR, ENO1, ENOSF1, ENOX1, EOGT, EOMES, EPAS1, EPHX2, ERAP1,
ERCC6L2, ETV3, EVC, EXO1, EXOSC6, EXOSC8, EXTL2, F2RL1, FAABTP, FABP5, FABP5P3, FAHD2B, FAM111A, FAM117B, FAM167A, FAM185A, FAM219B, FAM53C, FAS-AS1, FASTKD2, FBXO11, FBXO40, FBXW11, FDX1, FDXACB1,
FGF9, FGFR4, FHAD1, FLJ35024, FMO5, FNDC11, FNDC3A, FOCAD, FOXE1, FRG1BP, FRMD4B, FRMD5, FRMPD1, FSD2, FTH1, FTL, FUT2BP, FUZ, FYTTD1, FZD8, G6PD, GABARAPL1, GABPB2, GADL1, GALNT6,
GARIN5A, GARS1, GATA4, GBE1, GCFC2, GCLM, GDPD5, GEMIN8P4, GGA1, GGH, GIMAP1, GIMAP1-GIMAP5, GIPC1, GLDC, GLIPR1L1, GLUL, GMNN, GNB1, GNB2, GNG4, GNG5, GOLPH3L, GORASP1, GPATCH4, GPC5,
GPN1, GPN3, GPR107, GPR137, GPR150, GRAMD1A, GRAP2, GRM8, GTF2A1, GTF2H2C, GTF2H2C_2, GTF2IRD1, GTF3C1, GTPBP3, H2AC14, H2AC20, H2BC12, H2BC15, H2BC18, H2BC21, H2BC26, H4C9, H6PD, HAR1B, HAUS7,
HAVCR2, HBEGF, HDHD3, HEATR6, HERPUD1, HES7, HEXIM1, HEXIM2, HEYL, HIPK1, HIPK3, HIVEP1, HLA-DRB5, HLA-H, HLA-L, HMG20A, HNRNPA1L2, HOMER1, HSD17B11, HSD17B7, HSD17B7P2, HSD52, HSP90AB1, HTR7, HTRA2,
HTT-AS, ICA1, ICA1L, ICAM1, ID1, IDNK, IFIT5, IFITM2, IFNGR2, IFT38, IFT70B, IFT74, IGF2BP3, IGFLR1, IL12RB1, IL17D, IL23A, IMMT, INCA1, ING1, ING2, INGX, INKA2, INO80, INSR,
IRAK3, ISG20L2, ISY1, ISY1-RAB43, ITGA2, ITGAX, ITGB5, ITPRIPL2, JADE2, JAM2, JAZF1-AS1, JOSD1, JPH1, JTB, KAT2B, KATNAL1, KCNAB2, KCND2, KCNH4, KCTD20, KCTD3, KDM5B, KDM5D, KIAA1586, KIF1B,
KIR3DX1, KLC2, KLF3, KLF3-AS1, KLHL17, KPNA3, KRABD3, KRT18, KSR1, LACC1, LAMC1, LAPTM4A, LAPTM4B, LARP4, LCOR, LDB1, LEF1, LENG9, LGALS3, LGALSL, LIN9, LINC-PINT, LINC00115, LINC00240, LINC00472,
LINC00494, LINC00954, LINC01138, LINC01816, LINC02909, LIPH, LIX1L, LMNB1, LNP1, LNPEP, LNX1, LOC100128338, LOC100128640, LOC100129387, LOC100129845, LOC100130581, LOC100130950, LOC100131193, LOC100131366, LOC100131434, LOC100132352, LOC100133091, LOC100134713, LOC100190938, LOC100240735,
LOC100286793, LOC100287944, LOC100288069, LOC100288974, LOC100289509, LOC100289561, LOC100302401, LOC100498859, LOC100505483, LOC100505854, LOC100505933, LOC100506394, LOC100506649, LOC100506757, LOC100507421, LOC100507462, LOC100507466, LOC100507557, LOC100507589, LOC100630923, LOC113230, LOC153684, LOC220729, LOC283089, LOC283194,
LOC284385, LOC284648, LOC285548, LOC286190, LOC338739, LOC338799, LOC340544, LOC375196, LOC387723, LOC389765, LOC400027, LOC401463, LOC439949, LOC439994, LOC440700, LOC595101, LOC643037, LOC643339, LOC645513, LOC646762, LOC728730, LOC728743, LOC729234, LOC729506, LOC729678,
LPP-AS2, LRFN2, LRG1, LRP2, LRRC34, LRRC37A3, LRRC42, LRRC73, LRRCC1, LSM5, LSR, LTB4R, LUC7L2, LURAP1, LYRM4, M1AP, MACC1, MADD, MAIP1, MAML3, MANEAL, MANSC1, MAP1LC3B2, MAP1S, MAP3K6,
MAP3K7CL, MAP4, MAPK7, MAPRE2, MARCHF8, MARCHF9, MARK2P9, MARVELD1, MAST2, MAST4, MASTL, MATCAP2, MATN3, MATR3, MB21D2, MBLAC1, MCM7, MCOLN3, MDGA1, MDH1B, MDK, MDS2, ME1, MED24, MED25,
MEIOC, MERTK, METTL2A, METTL2B, MFN1, MFSD2B, MGC16275, MIGA2, MIR1248, MIR1260B, MIR1470, MIR17, MIR17HG, MIR18A, MIR191, MIR21, MIR3124, MIR330, MIR3613, MIR3621, MIR3651, MIR3656, MIR3661, MIR3678, MIR3687,
MIR3714, MIR3928, MIR3936HG, MIR423, MIR425, MIR4449, MIR4469, MIR4523, MIR4638, MIR4754, MIR4784, MIR574, MIS12, MKRN1, MKS1, MLF2, MLST8, MMP28, MOB2, MOGS, MPPE1, MRI1, MROH8, MRPL45, MRPL45P2,
MRPL48, MRPL57, MRPL9, MRRF, MT1DP, MX1, MXI1, MYB, MYD88, MYNN, MYO5B, MYO5C, MYOF, MZT2A, MZT2B, NAA16, NACA, NAGLU, NAPSB, NARS1, NBEA, NCAPD2, NDUFAF3, NDUFAF5, NDUFV2,
NEDD4, NEK6, NEURL1, NEURL3, NF1, NFATC4, NFE2L3, NFIA, NFU1, NGFR, NHLRC1, NICOL1, NIPAL1, NIPSNAP3A, NIPSNAP3B, NKAPD1, NMT1, NNT, NONO, NOP53, NOTCH2NLA, NPC1, NPL, NPRL2, NPY,
NPY1R, NR2C2, NR2F6, NRG2, NRG4, NRN1, NRXN3, NT5DC1, NTPCR, NTRK2, NUDT15, NUDT19, NUP153, NUP160, NUP42, NUP62, OAZ3, OCRL, OGFOD3, OGFR, OPRL1, ORC4, OTUD1, OTULINL, OXCT1,
P4HTM, PADI2, PAIP1, PAK6-AS1, PALS2, PANK2, PANK4, PANX1, PASK, PATZ1, PAX5, PC, PCBD1, PCDHGA10, PCDHGA9, PCDHGB1, PCDHGB2, PCDHGB3, PCDHGB5, PCDHGB6, PCDHGB7, PCED1B, PCNA-AS1, PDE3B, PDE6D,
PDIA3, PDIK1L, PDK2, PELO, PEX14, PFKL, PFN2, PGAM1, PHIP, PHYH, PHYKPL, PICK1, PIGB, PIGG, PIGS, PIGV, PIK3CD, PIK3CG, PIP4K2B, PIP5KL1, PITPNC1, PKIA, PLAA, PLAAT3, PLCL1,
PLEKHA2, PLEKHA3, PLEKHB2, PLEKHG2, PLEKHM1P1, PLIN5, PLOD3, PLSCR3, PLTP, PLXNC1, PMS2P1, PMS2P5, PNPLA4, POGK, POLR2I, POLR2M, POM121, PON3, POU2AF3, PPIL6, PPM1H, PPP1R12A, PPP1R3C, PPP1R9B, PPP2CB,
PPP2R3C, PPP2R5A, PPP3R1, PPP6R1, PRDM10-DT, PRICKLE2, PRNP, PROCA1, PROS1, PROSER2, PROX1, PRPS2, PRR15, PRR5-ARHGAP8, PRRG4, PRSS27, PRTG, PTBP2, PTDSS1, PTER, PTGFRN, PTMA, PTPN21, PTPN9, PTPRG,
PTS, PYGL, QKI, QRICH1, RAB19, RABL2A, RABL2B, RAD21-AS1, RAD51AP2, RAET1K, RALGAPA1, RANGRF, RAPGEF3, RASA1, RASA4, RASA4CP, RBM27, RBMS1, RBMS2, RBP7, RCOR2, RDH13, REL-DT, RELB, RGS2,
RHBG, RHOBTB3, RHOC, RIBC2, RIC8B, RIMS1, RIMS3, RIPK4, RLN2, RMND5A, RNF10, RNF103-CHMP3, RNF144B, RNF146, RNF19B, RNF207, RNF38, RNPS1, RNU4ATAC, RO60, RORB, RPAP2, RPL23AP53, RPL23AP7, RPL23AP82,
RPL27A, RPL32P3, RPLP1, RPRD1A, RPRD1B, RPS10, RPS10-NUDT3, RPS19, RPS27L, RPS6KC1, RRP7A, RSPH3, RTKN, RTKN2, RTL8A, RTL8B, RUBCNL, RUFY1, RUSC1-AS1, RUSC2, RYBP, S100A13, S100A6, SACM1L, SAMD4A,
SAMD9L, SARM1, SAV1, SCARNA13, SCCPDH, SCIN, SCYL2, SCYL3, SDC1, SDHAP1, SEC22C, SEC23B, SEC24B, SECISBP2, SEMA4B, SEMA6A, SEPTIN7P9, SETD4, SF3B4, SGPP1, SH3BGRL2, SH3BGRL3, SH3BP1, SIMC1, SIX3,
SIX4, SIX5, SLAIN1, SLC12A5, SLC15A3, SLC1A3, SLC25A14, SLC25A23, SLC25A24, SLC27A1, SLC29A1, SLC2A13, SLC2A4, SLC33A2, SLC35B1, SLC35E2B, SLC35F2, SLC35G2, SLC36A4, SLC38A1, SLC39A10, SLC41A1, SLC6A4, SLC6A6, SLC71A1,
SLC71A2, SLC71A3P, SLC9A8, SLF2, SLFN12L, SLFN5, SLIRP-OT1, SLIT1, SMAD3, SMAGP, SMC4, SMIM10, SMIM13, SMO, SMOX, SMYD2, SNAP47, SNHG4, SNORA10, SNORA13, SNORA14B, SNORA21, SNORA3A, SNORA48, SNORA50C,
SNORA64, SNORA70, SNORA71E, SNORA81, SNORA84, SNORA9, SNORD12, SNORD15A, SNORD16, SNORD18A, SNORD30, SNORD32A, SNORD35B, SNORD36B, SNORD43, SNORD49B, SNORD4A, SNORD54, SNORD55, SNORD58A, SNORD61, SNORD68, SNORD74, SNORD76, SNORD80,
SNRPC, SNRPD3, SNTB1, SNX11, SNX25, SNX27, SOWAHD, SOX12, SP3, SP5, SPACA5, SPAG4, SPATA32, SPEF1, SPEN-AS1, SPN, SPRED1, SPTSSB, SRD5A3, SS18L1, ST8SIA5, STAP1, STEAP2, STIM1, STK11IP,
STK33, STK35, STKLD1, STPG2, STX3, STXBP4, SUDS3, SUGT1P1, SUPT3H, SUPT7L, SUSD4, SUZ12, SV2C, SVIL, SWSAP1, SYN1, SYPL1, SYT17, TADA3, TAF3, TAF4, TAF6, TARBP1, TBC1D1, TBC1D14,
TBC1D30, TBC1D32, TBC1D9B, TBCK, TBXAS1, TCP11L1, TECPR1, TEFM, TEKT4P2, TENT5A, TERF1, TET1, TFAP2E, TFCP2L1, TFPI2, TGFA, TGOLN2, THAP11, THAP4, THAP8, THEM4, TIGD7, TKT, TLR5, TM6SF1,
TM9SF4, TMEM11, TMEM131, TMEM144, TMEM164, TMEM185B, TMEM216, TMEM53, TMEM63A, TMEM64, TMEM91, TMSB4Y, TMTC2, TNFRSF10A, TNFRSF10B, TNFRSF11B, TNFRSF14, TNFRSF19, TNFRSF8, TNFSF13, TNFSF14, TNRC6B, TOE1, TOPORS, TOR1B,
TOR4A, TP53BP1, TRABD2A, TRAF3IP2, TRAF3IP2-AS1, TRAF5, TRIB1, TRIB3, TRIM41, TRIM7, TRMT5, TSC22D3, TSGA10, TSNAXIP1, TTC21A, TTC22, TTC4, TTLL11, TTLL13, TTLL6, TTLL7, TUBB4A, TUBGCP2, TVP23B, TWF1,
TXLNB, TXNRD3, TYW1, TYW1B, TYW5, U2AF2, UAP1L1, UBAC2, UBE2E2, UBE2E3, UBE2Q2, UBE2V2, UBE3B, UBLCP1, UBN2, UBOX5, UBTD1, UBXN11, UGT8, ULBP1, ULBP2, ULBP3, ULK1, UNC45A, UPF2,
UQCRFS1, USP25, USP34, USP5, USP9X, VAMP4, VAV2, VCF2, VDAC1, VPS45, VSIG10, VWA3B, WASH2P, WASHC2EP, WBP1, WDR11, WDR70, WHAMM, WHAMMP3, WWC2, XK, XPO6, YEATS4, YIPF6, YJU2,
YPEL2, YTHDF2, YWHAH-AS1, YY1AP1, ZBED8, ZBTB1, ZBTB20, ZBTB37, ZBTB44, ZBTB6, ZC3H12C, ZCWPW1, ZDBF2, ZDHHC21, ZDHHC9, ZFAND1, ZFAND3, ZFHX2, ZFHX4, ZFP2, ZFP64, ZFP69, ZFX, ZFYVE9, ZG16B,
ZGPAT, ZHX1-C8orf76, ZIK1, ZMYND10, ZMYND11, ZMYND12, ZNF107, ZNF114, ZNF134, ZNF140, ZNF155, ZNF165, ZNF2, ZNF217, ZNF223, ZNF234, ZNF252P-AS1, ZNF284, ZNF286A, ZNF317, ZNF319, ZNF322, ZNF334, ZNF335, ZNF382,
ZNF385A, ZNF414, ZNF417, ZNF440, ZNF446, ZNF493, ZNF510, ZNF570, ZNF587, ZNF613, ZNF620, ZNF625, ZNF625-ZNF20, ZNF629, ZNF630, ZNF641, ZNF658, ZNF688, ZNF696, ZNF697, ZNF717, ZNF726, ZNF75A, ZNF781, ZNF787,
ZNF837, ZNF876P, ZNHIT1, ZSWIM7
